Organism: Escherichia coli K-12
Source: Gene Ontology annotations
Aspect: biological process
Evidence codes: EXP inferred from experiment; IBA biological aspect of ancestor; IDA direct assay; IEA electronic annotation; IMP mutant phenotype; NAS non-traceable author statement

Genes annotated directly (35):
- fliN (flagellar motor switch protein FliN): involved in, NAS PMID:17050923; NAS PMID:21673657; IEA
- flgF (flagellar basal-body rod protein FlgF): involved in, NAS PMID:29235079
- flhB (flagellar biosynthesis protein FlhB): involved in, NAS PMID:31337100
- cheB (protein-glutamate methylesterase/protein glutamine deamidase): acts upstream of or within, IMP PMID:353036; IMP PMID:4895809 | involved in, IEA; IBA
- flgB (flagellar basal-body rod protein FlgB): involved in, NAS PMID:29235079
- cheW: acts upstream of or within, IMP PMID:353036 | involved in, IEA; IBA
- tsr: involved in, IMP PMID:18931127; IMP PMID:21803986; IEA; IBA
- cheZ: acts upstream of or within, IMP PMID:353036 | involved in, IBA
- fliR (flagellar biosynthesis protein FliR): involved in, NAS PMID:31337100
- fliE (flagellar protein FliE): involved in, NAS PMID:29235079
- tap: acts upstream of or within, IMP PMID:3520334 | involved in, IEA; IBA
- aer (aerotaxis receptor): involved in, IEA; IBA
- tar: acts upstream of or within, IMP PMID:333434 | involved in, IDA PMID:18931127; IEA; IBA
- trg: acts upstream of or within, IMP PMID:370826 | involved in, IEA; IBA
- mglB (D-galactose/methyl-galactoside ABC transporter periplasmic binding protein): acts upstream of or within, IMP PMID:4359648; EXP PMID:6294056
- CheA(L): acts upstream of or within, IMP PMID:353036
- cheR: acts upstream of or within, IMP PMID:353036 | involved in, IBA
- fliM (flagellar motor switch protein FliM): involved in, NAS PMID:17050923; NAS PMID:21673657
- cobB (CobB-S;protein-lysine deacetylase/desuccinylase/lipoamidase): acts upstream of or within, IMP PMID:20345663
- fliI (flagellar export ATPase FliI): involved in, NAS PMID:31337100
- fliP (flagellar biosynthesis protein FliP): involved in, NAS PMID:31337100
- fliO (flagellar biosynthesis protein FliO): involved in, NAS PMID:31337100
- motB (motility protein B): involved in, NAS PMID:4895809
- acs (acetyl-CoA synthetase (AMP-forming)): involved in, IEA
- fliJ (flagellar biosynthesis protein FliJ): involved in, NAS PMID:31337100; IEA
- motA (motility protein A): involved in, NAS PMID:4895809; IEA
- CheA(S): acts upstream of or within, IMP PMID:8820640
- fliL (flagellar protein FliL): involved in, IEA
- flgC (flagellar basal-body rod protein FlgC): involved in, NAS PMID:29235079
- cheY: acts upstream of or within, IMP PMID:11359578; IMP PMID:353036 | involved in, NAS PMID:17050923
- fliQ (flagellar biosynthesis protein FliQ): involved in, NAS PMID:31337100
- fliG (flagellar motor switch protein FliG): involved in, NAS PMID:17050923; NAS PMID:21673657; IEA
- fliH (flagellar biosynthesis protein FliH): involved in, NAS PMID:31337100
- flhA (flagellar biosynthesis protein FlhA): involved in, NAS PMID:31337100
- flgG (flagellar basal-body rod protein FlgG): involved in, NAS PMID:29235079

Complexes and other annotated entities (5):
- Flagellar Motor Switch Complex, CW variant: involved in, NAS PMID:17050923
- Flagellar export complex: involved in, NAS PMID:31337100
- Flagellar Motor Switch Complex, CCW variant: involved in, NAS PMID:21673657
- Flagellar motor stator complex: involved in, NAS PMID:4895809
- Flagellar basal-body rod complex: involved in, NAS PMID:29235079

Further genes annotated to more specific terms (4):
- dppA (dipeptide ABC transporter periplasmic binding protein)
- malE (maltose ABC transporter periplasmic binding protein)
- nikA (Ni(2(+)) ABC transporter periplasmic binding protein)
- rbsB (ribose ABC transporter periplasmic binding protein)

GO term: chemotaxis
The directed movement of a motile cell or organism, or the directed growth of a cell guided by a specific chemical concentration gradient. Movement may be towards a higher concentration (positive chemotaxis) or towards a lower concentration (negative chemotaxis).
Identifier: GO:0006935
Synonyms: taxis in response to chemical stimulus
Parent terms: is a taxis; part of response to chemical
Child terms with annotated genes: aerotaxis (4); positive chemotaxis (4); negative chemotaxis (1); cell chemotaxis (1)
